hsa-miR-222-3p (part 2 of 2)
Homo sapiens, DIANA-TarBase v9

Targets supported by HITS-CLIP, PAR-CLIP, continued:
SCRN1, SDC4, SDCBP, SEC24B, SEC24C, SECISBP2L, SEMA6D, SENP6, SEPTIN7, SERF2, SF3B3, SF3B4, SFXN1, SH3BGRL3, SHLD2, SHOC2, SIX1, SLC16A6, SLC25A36, SLC25A37, SLC25A39, SLC25A44, SLC26A2, SLC35A4, SLC38A1,
SLC39A6, SLC46A1, SLC4A2, SLC4A7, SLC6A8, SLFN5, SMARCA4, SMARCA5, SMARCD2, SMC1A, SMG1, SNRNP200, SNTB2, SNU13, SNW1, SNX4, SOCS4, SOCS7, SP2, SPATS2L, SPOCK2, SPPL3, SPRY4, SREBF2, SREK1,
SRGN, SRSF11, SRSF2, STYX, SUGP2, SYBU, TAOK1, TAOK2, TBL1XR1, TEAD1, TENT2, TFG, TLE3, TLN1, TMEM120B, TMEM135, TMEM259, TMEM64, TMPO, TNKS2, TNPO1, TNPO2, TNPO3, TNRC18, TNRC6B,
TNRC6C, TOP2A, TOPBP1, TPD52L2, TPT1, TRAM2, TRIM32, TRIP12, TRPS1, TSKU, TSPAN3, TSR1, TUBGCP2, TULP4, TXNDC5, UBAP2L, UBE2J1, UBE2O, UBE3C, UBR2, UBR5, ULK2, UPF2, USP31, USP32,
USP34, USP46, USP5, USP6NL, USP9Y, VMP1, VPS11, VPS13D, WARS1, WASF2, WDR26, WDR6, WDR75, WRN, XPO1, YEATS2, YIPF3, YME1L1, YPEL3, YWHAB, YWHAE, YWHAQ, ZBED6, ZBTB20, ZBTB37,
ZBTB5, ZDHHC18, ZEB2, ZFAND5, ZFHX3, ZFR, ZFYVE16, ZHX1, ZKSCAN1, ZMAT2, ZNF107, ZNF121, ZNF138, ZNF197, ZNF211, ZNF24, ZNF275, ZNF431, ZNF462, ZNF483, ZNF486, ZNF503, ZNF532, ZNF547, ZNF644,
ZNF652, ZNF655, ZNF664, ZNF670, ZNF737

Targets supported by HITS-CLIP, PAR-CLIP, qCLASH (117):
ABL1, ACIN1, ACTR2, ADAM9, AFDN, AGO2, ANP32B, ARF4, ARID2, ARNT, ASPH, ATL3, ATP1A1, AXL, BBC3, BMF, CAPRIN1, CCND1, CCT5, CD164, CLSTN1, CLTC, COPA, CTSA, DCBLD2,
DCUN1D1, DYNC1LI2, E2F3, EFNA1, EGR1, EIF4G1, EIF5A2, ERP44, EZR, FLNA, FN1, FOS, FSCN1, GARS1, GLG1, GMFB, GNAI3, GNS, GPR107, GUF1, HECTD4, HIPK2, HSPA4, HSPA8, HSPH1,
IPO7, IPO9, IREB2, IRS1, ITPRID2, KMT2A, KMT2C, KPNB1, LARP4, LRPPRC, MED13, MIA3, MKI67, MPZL1, MSL1, MT-ND5, MYLIP, NARS1, NDFIP1, NOTCH2, NUP153, NUP43, PABPC1, PDZD8, PHLDA1,
PLEC, PLK2, PPP4R3B, PRRC2A, PTBP3, PTPRJ, PTPRK, RAPGEF2, RNF11, RPL5, RPS24, SCD, SDC2, SEC62, SLC35F5, SLC38A2, SOCS3, TCF12, TMED5, TMEM127, TMEM245, TOPORS, TOR1AIP1, TRAM1, TSC22D2,
UBN2, UBR4, UGCG, UHMK1, VAPB, VCP, VIM, VKORC1L1, WEE1, XRN1, YAP1, YOD1, ZBTB10, ZFP36L2, ZNF12, ZSWIM4, ZYX

Targets supported by HITS-CLIP, qCLASH (126):
- AASDHPPT (aminoadipate-semialdehyde dehydrogenase-phosphopantetheinyl transferase)
- ABHD10 (abhydrolase domain containing 10, depalmitoylase)
- ACAT2 (acetyl-CoA acetyltransferase 2)
- AGO3 (argonaute RISC catalytic component 3)
- AGPS (alkylglycerone phosphate synthase)
- AQR (aquarius intron-binding spliceosomal factor)
- ARID1B (AT-rich interaction domain 1B)
- ATP2A2 (ATPase sarcoplasmic/endoplasmic reticulum Ca2+ transporting 2)
- ATRX (ATRX chromatin remodeler)
- BOD1L1 (biorientation of chromosomes in cell division 1 like 1)
- BRWD3 (bromodomain and WD repeat domain containing 3)
- BTG2 (BTG anti-proliferation factor 2)
- CAPN1 (calpain 1)
- CCT7 (chaperonin containing TCP1 subunit 7)
- CEP295 (centrosomal protein 295)
- CHERP (calcium homeostasis endoplasmic reticulum protein)
- CMTM3 (CKLF like MARVEL transmembrane domain containing 3)
- COPB1 (coat protein complex I subunit beta 1)
- CPD (carboxypeptidase D)
- CPEB2 (cytoplasmic polyadenylation element binding protein 2)
- DCDC2 (doublecortin domain containing 2)
- DDX1 (DEAD-box helicase 1)
- DHTKD1 (dehydrogenase E1 and transketolase domain containing 1)
- DIP2B (DIP2 acetate--CoA ligase B (putative))
- DLG1 (discs large MAGUK scaffold protein 1)
- DOCK11 (dedicator of cytokinesis 11)
- DVL2 (dishevelled segment polarity protein 2)
- DYNLT1 (dynein light chain Tctex-type 1)
- EIF2S3 (eukaryotic translation initiation factor 2 subunit gamma)
- ENSG00000285839
- ENSG00000286001
- EPRS1 (glutamyl-prolyl-tRNA synthetase 1)
- ESYT2 (extended synaptotagmin 2)
- EXOSC10 (exosome component 10)
- FBXO3 (F-box protein 3)
- FBXO45 (F-box protein 45)
- FERMT2 (FERM domain containing kindlin 2)
- FMR1 (fragile X messenger ribonucleoprotein 1)
- GFPT1 (glutamine--fructose-6-phosphate transaminase 1)
- GPATCH2 (G-patch domain containing 2)
- GSPT1 (G1 to S phase transition 1)
- H4C3 (H4 clustered histone 3)
- HDGFL2 (HDGF like 2)
- HIF1AN (hypoxia inducible factor 1 subunit alpha inhibitor)
- HSD17B10 (hydroxysteroid 17-beta dehydrogenase 10)
- INSR (insulin receptor)
- ISCA1 (iron-sulfur cluster assembly 1)
- ITGB8 (integrin subunit beta 8)
- KAZN (kazrin, periplakin interacting protein)
- KLF10 (KLF transcription factor 10)
- LDB1 (LIM domain binding 1)
- LEPROT (leptin receptor overlapping transcript)
- LIX1L (limb and CNS expressed 1 like)
- LONP2 (lon peptidase 2, peroxisomal)
- LRRC41 (leucine rich repeat containing 41)
- LTA4H (leukotriene A4 hydrolase)
- LYPLA1 (lysophospholipase 1)
- MACO1 (macoilin 1)
- MAGI1 (membrane associated guanylate kinase, WW and PDZ domain containing 1)
- MAP4K4 (mitogen-activated protein kinase kinase kinase kinase 4)
- MBD2 (methyl-CpG binding domain protein 2)
- MDN1 (midasin AAA ATPase 1)
- MNT (MAX network transcriptional repressor)
- MPRIP (myosin phosphatase Rho interacting protein)
- MRPL13 (mitochondrial ribosomal protein L13)
- MSI2 (musashi RNA binding protein 2)
- NCKAP1 (NCK associated protein 1)
- NELFCD (negative elongation factor complex member C/D)
- NEO1 (neogenin 1)
- NOL4L (nucleolar protein 4 like)
- OGA (O-GlcNAcase)
- PALM2AKAP2 (PALM2 and AKAP2 fusion)
- PNN (pinin, desmosome associated protein)
- PPFIA1 (PPFI scaffold protein A1)
- PPP1R12A (protein phosphatase 1 regulatory subunit 12A)
- PSMD11 (proteasome 26S subunit, non-ATPase 11)
- PTPN12 (protein tyrosine phosphatase non-receptor type 12)
- PTPRG (protein tyrosine phosphatase receptor type G)
- RAB1A (RAB1A, member RAS oncogene family)
- RAD23B (RAD23 nucleotide excision repair protein B)
- RBMS1 (RNA binding motif single stranded interacting protein 1)
- REV3L (REV3 like, DNA directed polymerase zeta catalytic subunit)
- RIF1 (replication timing regulatory factor 1)
- SEC63 (SEC63 protein translocation regulator)
- SETD2 (SET domain containing 2, histone lysine methyltransferase)
- SF3A3 (splicing factor 3a subunit 3)
- SKI (SKI proto-oncogene)
- SLAIN2 (SLAIN family member 2)
- SLC20A1 (solute carrier family 20 member 1)
- SLC30A1 (solute carrier family 30 member 1)
- SLC44A1 (solute carrier family 44 member 1)
- SMARCA1 (SNF2 related chromatin remodeling ATPase 1)
- SMARCAD1 (SNF2 related chromatin remodeling ATPase with DExD box 1)
- SMARCC1 (SWI/SNF related BAF chromatin remodeling complex subunit C1)
- SMC4 (structural maintenance of chromosomes 4)
- SMCHD1 (structural maintenance of chromosomes flexible hinge domain containing 1)
- SORT1 (sortilin 1)
- SOS2 (SOS Ras/Rho guanine nucleotide exchange factor 2)
- SOX9 (SRY-box transcription factor 9)
- SPCS2 (signal peptidase complex subunit 2)
- SPEN (spen family transcriptional repressor)
- STRN (striatin)
- SUMO2 (small ubiquitin like modifier 2)
- SYPL1 (synaptophysin like 1)
- TCF7L2 (transcription factor 7 like 2)
- THBS1 (thrombospondin 1)
- TIA1 (TIA1 cytotoxic granule associated RNA binding protein)
- TIMP3 (TIMP metallopeptidase inhibitor 3)
- TMEM131 (transmembrane protein 131)
- TNFRSF21 (TNF receptor superfamily member 21)
- TPR (translocated promoter region, nuclear basket protein)
- TRIM44 (TRIM family member 44)
- TSC22D3 (TSC22 domain family member 3)
- TSEN15 (tRNA splicing endonuclease subunit 15)
- TUG1 (taurine up-regulated 1)
- TXNDC12 (thioredoxin domain containing 12)
- UBXN4 (UBX domain protein 4)
- USP11 (ubiquitin specific peptidase 11)
- USP24 (ubiquitin specific peptidase 24)
- VEZF1 (vascular endothelial zinc finger 1)
- VPS26A (VPS26 retromer complex component A)
- XRN2 (5'-3' exoribonuclease 2)
- YWHAH (tyrosine 3-monooxygenase/tryptophan 5-monooxygenase activation protein eta)
- ZNF267 (zinc finger protein 267)
- ZNF292 (zinc finger protein 292)
- ZNF484 (zinc finger protein 484)

Targets supported by Luciferase Reporter Assay (3):
- CDKN1C (cyclin dependent kinase inhibitor 1C)
- FLT1 (fms related receptor tyrosine kinase 1)
- STAT5A (signal transducer and activator of transcription 5A)

Targets supported by Luciferase Reporter Assay, Northern Blot, PAR-CLIP, Western Blot (1):
CDKN1B

Targets supported by Luciferase Reporter Assay, PAR-CLIP (3):
FOXO3, ITGB4, VGLL4

Targets supported by Microarrays (1):
- HINT3 (histidine triad nucleotide binding protein 3)

Targets supported by PAR-CLIP (1050):
SSBP3, RIC8A, ANKRD49, SRRM1, ZCCHC2, ITPKA, ELF4, PARVB, ZNF37A, TFRC, SCAP, DRC4, ISOC1, TMCO1, AMBRA1, LDLRAP1, MYH9, BAHCC1, PRR12, RPL3, SCYL1, SCMH1, ITPRIP, OTUD4, ADCY1,
CLK2, SELENON, PHC1, EIF3E, HDAC2, MBD6, CD83, TONSL, SDHB, ZNF706, LRP1, BCL7B, HSPG2, PXN, CHMP1A, LY6E, DEK, NDUFA1, KPNA2, BAP1, STK11IP, ZNF609, VASP, RBM10, IFT20,
EAF1, SEPTIN2, PIGBOS1, SPTY2D1, TPRG1L, RABEPK, KHSRP, IPO4, AEN, PRPS1L1, NFE2L2, HS3ST1, SERTAD2, ZFX, RBM19, CAD, PHRF1, LSM8, TUBB, CNST, CNOT6, EZH1, ZNF552, SF3B1, PAQR3,
TARBP2, MOB4, KCTD12, SCAF8, WNK2, DGCR8, ZBTB40, SIGIRR, HMGCS1, PPP1R9B, ZSWIM8, ERCC6, CMBL, PPRC1, MTUS1, ONECUT2, UBE2D1, TET3, SUGP1, TUBA4A, PPIF, SUSD6, TMEM129, AMPD1, CRKL,
FAM53C, MSH2, LRRC47, USB1, USPL1, DEFB124, CDC20, SLAMF6, CASP3, IRX4, DDX46, CRYBG1, HNRNPH1, NUCB1, TSC22D4, ZNF383, PRKAB2, TERF2, IFNGR1, DIAPH2, TFE3, CALR, NUMBL, WDR45B, MICOS10,
NDUFB5, NABP2, NCOA7, SLC25A25, AP5B1, ASAH1, PSMD5, URGCP-MRPS24, FIGNL1, GPN2, UTP4, HHIP, NR4A2, TXLNG, ERC1, ZHX3, TBC1D24, SELENOI, ELOVL6, SYT12, NFYA, ZNF317, NUCLEOLIN, KIF26A, DACT3,
SLC29A1, CUL4B, PYGL, CENPN, SLC24A2, ZNF646, RAC1, QSOX1, VPS4A, LATS2, MYH14, ZNF337, CARM1, MCM3, SQSTM1, KIF18B, JPT2, TNFRSF10A, NSUN7, UBE2E3, HOXB9, ANKRD11, VPS54, IRF3, PHACTR4,
POLM, DZIP3, METTL2A, TEDC1, LSS, CPNE1, SGPL1, TDRKH, ATG2A, PRDM4, ZNF628, FAM168B, PRP4K, PODXL, KIAA1217, PROSER1, CCNB1, SMARCD1, HYPK, NENF, SOWAHC, CIAPIN1, TMEM179B, BAIAP2, NCOA2,
NLRC5, LSM1, TP53INP1, GDI2, ABHD2, NCK2, NRDC, KIF1C, TAX1BP3, DNHD1, TOMM7, BCAM, NLGN2, JAK3, SLC16A1, HOXB13, EIF3G, PROCR, NTSR1, GORASP2, TRIM59, WDR90, SIGLEC1, EIF6, ASB15,
C11orf24, NAB2, TFAP4, HNRNPH2, KLHL42, FUT1, DOCK5, DDB2, TMED3, TRIM41, PRKAR1A, TMEM25, GPN1, NRXN2, SOX4, UBA2, BRD2, CLASRP, MAP4, CLDND1, AGFG2, PHLDA2, GTF2A1, AZIN1, PIEZO1,
ZZZ3, DNAAF5, AUNIP, LRRC59, DDX52, MTMR14, CHAF1B, RPN1, YBX3, ENTPD6, PRDX3, CYB561, ALCAM, CNNM3, RPL7A, HRH1, ABCF2, ADAR, CBFB, CALU, NF2, BRPF1, ZNF395, ATAD3A, SSR2,
C13orf46, POLRMT, SOAT1, ANKRD13D, NT5DC2, GMIP, LDHB, HSDL1, CPT1B, KLF13, PRMT1, B3GALNT2, B4GALT1, RDX, NBR1, ARHGAP23, ADGRV1, PATZ1, PACSIN3, CDC27, CYC1, ADAMTS2, NKX6-1, PIM3, CPT1A,
E2F6, UPK1A, PPP1CA, CEMIP2, ENSG00000263020, DIO2, AP2B1, DOT1L, HLA-DRB1, TMOD2, LTN1, EIF3A, USP37, IRF2BP1, PLSCR4, PRKAB1, PPP3R1, SACK1A, PSMB10, GLYR1, RTN4RL2, ABHD3, SIN3A, PRKX, PACC1,
CSNK1D, ATXN1L, HNRNPC, TSPAN6, RHBDF2, NMUR2, SNRPF, BAHD1, POGLUT2, NUP58, NQO1, ANAPC7, CEP350, GTF2A2, KIAA1191, SUMF1, LSM11, CHD7, PKM, MED15, GAA, DGUOK, MTMR3, ASCC3, GNL3,
SLC39A7, AMOT, STT3A, LONRF1, ZNF516, LPGAT1, ARID1A, B4GALNT3, HMG20A, BIRC2, SUN2, MEX3B, UBE4B, DDHD1, LOC128125816, CERS2, USP9X, RAB23, STRAP, STOML2, ENSG00000204422, SARAF, OGDH, PABPN1, GLI3,
PHKB, APRT, SLC25A10, SLC45A4, TTPAL, SEPTIN9, TECPR2, RNF103, EDEM2, NCOA5, IMPDH1, TMBIM1, TMEM214, CCDC169, DOCK4, ANKRD37, LANCL1, SERPINE1, SPDL1, RNF168, CDR2L, TSPAN14, RARA, TMEM39B, PPM1G,
ADAM11, IP6K1, TOP1, PTGS2, DNAJC21, PKDCC, STK40, NTPCR, CNOT12, CGGBP1, CIT, ZC3H7B, ATP5MC1, ADNP2, WDR55, HDGF, UBE2L6, CXADR, RPL4, TXLNA, TRAF7, CHMP1B, WBP1, TAPBP, F2RL1,
HTATIP2, LIMK1, CKAP2, EEF1G, LBHD1, DDX24, GGA2, MTSS2, TTC38, MSH6, OTUD7B, ATF5, MANEAL, CENPL, DENND4B, DOK3, DHX34, ADIPOR1, SLC37A3, SLC25A16, PLEKHM2, B3GNT5, SIRAL1, ADIPOR2, ZBTB2,
TPX2, GNL3L, CD63, INPP5A, CHD1, CNOT8, DCAF7, CXorf38, KANSL1L, PIM1, REEP5, KIRREL1, LRRC14, MID1IP1, EP400, GNAI1, TMBIM6, SORBS1, FAM117A, MICALL1, TMEM115, MRPL28, UST, EHBP1L1, FLNB,
ZBTB34, KCNIP3, AGPAT1, FAABTP, STMN1, ELOVL5, SRF, TAF10, SNX29, RNF10, AL590132.1, HBS1L, SREBF1, PGPEP1, SPG21, UBE2D3, KLF6, LRFN4, GPS2, STX6, DRAXIN, TMEM267, BNC2, PSIP1, SNRPD1,
LYRM9, VARS1, PRIM1, ACTG1, MT-ND6, SAV1, ZNF385A, TIMP4, RBM26, MBP, ZDHHC16, RANBP17, EEIG1, SUSD2, CAPN15, PASK, KMT2E, CBL, SGSM2, NEURL1B, DNAJC7, PAFAH1B2, EEF1A2, EGFR, AREL1,
ASRGL1, FITM2, PRKRIP1, RNF216, CTNNA1, RHOU, YWHAZ, YARS1, CRNKL1, EIF1AD, MED23, MYB, SRP19, H4C5, CHCHD3, TNFRSF12A, EDF1, PHACTR2, ATG4D, LSM6, CCNG1, PEA15, RFC4, ARRDC3, COX7C,
GDI1, FLNC, H3-3B, CSRNP1, ARF3, MAST2, GON4L, MRPL33, VAMP2, PLEKHB2, DNAJB2, INKA2, CCN1, ZDHHC20, VCL, TMEM18, MSN, TBC1D9B, HIP1, RAI14, DNASE2, RGS1, ZBED4, DUS1L, DGKD,
CRABP2, HNRNPU, BTAF1, MTOR, SHC1, UGP2, GOLGA2, PPIB, RMDN1, IMPDH2, CYP24A1, CD274, PIGH, PDP1, RUBCN, ARHGEF11, GNB2, CREBL2, BLOC1S2, LYSMD1, ZBTB48, SUCLG1, ATP6V1E1, RHBDD2, STXBP4,
ATP6V0E1, ADGRL2, CTNND1, SETD1A, FOXL1, FAM20B, SERINC3, DRAM1, METTL15, TBC1D2B, ADGRL1, EIF4EBP2, PLIN3, LIMA1, CPA4, STARD4, PLCG1, ZC3H10, SNAP47, SACK1D, MAML1, C18orf54, ERI3, CAPN2, UBAP2,
PTDSS1, HUNK, ARID3A, PDCD7, STT3B, BAG6, C11orf58, SETDB1, HSPA5, OSBP2, RBM18, PARP1, C2CD3, ZCCHC14, BTBD7, VTN, FAM234A, KIF3B, TRIM3, CCND3, YY1, UBR7, SP1, CENPF, NEURL4,
ZNF217, CHAMP1, NEU3, SNX9, DDX3X, ZNF714, IPO5, GTF2B, AEBP2, KRABD2, NF1, MYORG, MOGS, HGS, DIDO1, SLC35E2B, EXOSC9, TNXB, FADS2, SPTBN1, TCAF2, IST1, VTI1B, HACD3, PLOD2,
BACH1, PIDD1, SIPA1L3, KDM4B, STIM1, OAS1, MDC1, PAICS, DBNDD1, STIP1, ACADVL, RAB3D, DMBT1, FBXL18, KRCC1, KITLG, HOXB3, GRINA, SYNPO, WDR33, UQCRC1, KIF2C, CSTF2T, PKP1, ORAI3,
RPLP1, ERVK3-1, FTO, ENSG00000251357, HGH1, CD82, BCR, SND1, TALDO1, TAPT1, ST14, BAZ2A, ZNF704, PEF1, FZD6, SOD1, RBM15, GPR27, VASH1, ZNF543, DNAJB14, UBE2Z, USP10, CLPTM1, MLEC,
XPC, QARS1, SETD5, USP18, COPS7B, PIAS4, ZBTB38, FANCG, RBPJ, ZDBF2, H3C10, BRPF3, SLTM, CDR2, TET2, KHDRBS1, AKAP8, HMCN1, RDH11, PSME3, CHST3, RAD54L, NIPSNAP1, KBTBD4, SYNGR2,
RNF40, DEDD, RBM15B, TPM2, STK25, MIDEAS, ATP5PD, STAU1, SLC25A1, DHCR24, KIFC3, ERBB2, SCRIB, AGPAT2, CYB5B, DENND11, MAPK1, EIF4A1, TRIM56, BTN2A1, PSMB6, IL6R, ARHGAP30, TMED7, PWWP2A,
SLC6A9, MFAP3, ZNF74, LAMTOR2, RAB11FIP1, ZNF618, MAF1, RAB22A, PCDH18, WNK4, BCOR, RBM4, FBXO9, ZFPM1, AHNAK, DOCK6, CMPK1, MCL1, ZER1, PDPR, ZNF513, PRPF38A, IGF2BP2, ERGIC1, KRT7,
ENDOD1, CANX, RPRD2, MECP2, TBC1D22A, SDC1, PRRT3, PLXND1, RPL23A, TARS2, RBMS2, MTMR7, CMIP, RFT1, RNF169, RSKR, SLC1A1, RAB7A, SBK1, MAPK1IP1L, AHDC1, MYO9B, SUPT20H, KDM2A, RNF144A,
DCAF15, MGST1, SPRED2, USP22, COX7A2, TPK1, KLHL21, DBT, EZH2, PGP, SLC25A20, SMCR8, CLN6, STAMBP, NDFIP2, MAP2K3, ST3GAL2, DNAJA3, PPARGC1B, RAB35, KMT5A, CCT3, RPS21, ZNF91, DAP,
OGFOD2, FYRD1, ETV3, CTDSP2, LRP8, ARHGAP17, RAB14, CDKN2C, AGO1, TXNRD1, CDV3, ETV5, KCNC4, MICAL3, SOD2, MYH10, RBFOX2, FGFBP1, GABBR1, TSPAN17, SIN3B, BORCS6, CAMSAP1, PPP1R37, TRA2A,
ATG9A, CLCC1, TAP1, BCL2L1, TMEM41A, SLC25A3, CEP104, C19orf12, KDELR2, WHAMM, GRSF1, JUP, SLC17A5, HNRNPM, ELOF1, XYLT2, CFAP97, ARHGEF6, KLC1, TFAP2A, SZRD1, FAM217B, NAIF1, HP1BP3, KLHL28,
SRCAP, RPL18, SLC39A9, VPS25, SLC2A3, HNRNPA2B1, PPAN, DNAJB1, MLLT6, SRPRA, LOC112694756, RIMOC1, NTN1, RAD21, IGFBP4, LMNB2, LBR, PPP1CC, RAB11A, RAD54L2, CXCL8, MAP1S, PKN1, MTCL2, ZNF146,
CERS6, DELE1, RHOB, KDM3B, SVIL, MED19, CIC, PCNX3, ATP5PF, ELP5, CBX6, ZKSCAN5, CNBP, ZC3H4, RGP1, EXT2, DHX36, ACBD5, AP1S2, FAM219A, MSANTD7, SEPTIN8, AARS1, TMED10, MAP1A,
KRT18, RTN4, LUZP2, PMP22, BEND3, RIMS4, C1GALT1, TRMT10A, TERF2IP, CUX1, DPH6, METTL21A, TCF20, NOTCH1, TGFBR1, RNF19A, SMYD4, TUBG1, FRMPD2, NHSL1, AP3D1, NUP62, GTPBP1, KLF2, SERTAD1,
ZNFX1, HIRA, KANSL3, PRC1, BRD3, DVL3, STK24, SPOP, CRTAP, PPIA, UTP3, ERFE, UNC5B, BPNT2, RAB11FIP2, ASPSCR1, USP14, TIFA, VDAC3, PFDN1, FDFT1, TIPARP, LPCAT1, ATP5F1B, ATP5F1A,
LYPD3, LGALS1, ANAPC16, EOGT, PECAM1, SLC3A2, ERF, ZNF616, RIOK2, SLK, EFNA5, CYP1B1, STAT5B, CANT1, RUSC2, CTTN, ISG20L2, MMS22L, EXO1, MTPN, ZNHIT1, CFL1, ATOSA, ZNF3, MAPKAPK2,
SPECC1L, EPHA2, PITPNC1, INF2, YLPM1, GIPC1, SSR1, COPZ1, CXCL1, TPRA1, MRPL10, DPYSL4, DPF2, ZC3H15, PPP1R11, DAG1, BHLHE40, CD46, PPP4R3A, MARVELD1, PTGFRN, KDSR, DDX47, AUP1, ARRDC1

Targets supported by PAR-CLIP, qCLASH (87):
MAT2A, DDX21, PANK3, RPS17, FGF2, FRK, HSP90B1, NUDT3, YTHDF2, OTUD3, ZFP36L1, FASN, PAXIP1, ATXN2L, NUDT21, DDA1, KAT6A, SLC7A5, SUPT16H, GNAI2, PDGFA, DUSP5, SLC67A2, MON1B, CHMP4B,
SP4, ATP5MC3, COIL, DYNC1H1, PRKDC, VAPA, H1-0, ZFP36, TRIB1, SAFB, DR1, KPNA4, ZNF264, RAB18, NET1, CREBBP, RBM14, PRUNE1, TJP1, NCBP3, NDUFB9, OXA1L, SEL1L, ZNF778, CRIM1,
ADH5, MDH1, DAZAP2, HMGA2, ACTN4, CDC25B, TTF2, UNKL, HCFC1, MCMBP, E2F4, CNOT9, PSAP, PRPS1, PTBP1, CDK6, NOLC1, RNF213, RPS20, PEBP1, RAN, CD44, KIF5B, XPO4, TRPC4AP,
MT-CO3, PPIL2, OSBP, SF3A1, IRAK1, EIF2AK1, SON, SCAMP3, HOOK3, ARL6IP1, CNN2, EEF2

Targets supported by Western Blot (1):
ETS2

Targets supported by qCLASH (283):
AC132217.2, ADCY3, AGFG1, AGPAT5, AJUBA, AKR1B1, ALG3, ANXA5, AP1M1, AP2S1, APLN, AREG, ARHGAP11A, ARHGAP21, ASB13, ATAD5, ATP5F1D, ATP6V1G1, ATP9A, ATXN2, ATXN7L3, BAG3, BLTP3A, BUB1, C5orf15,
C6orf136, CAMK2N2, CAPZA1, CBLL2, CCDC85C, CCDC9B, CCT4, CD2AP, CDC50A, CEBPB, CEBPD, CENPE, CEP78, CHCHD2, CLCF1, CLEC16A, CNKSR3, COG2, COL1A1, COL4A1, COMMD3-BMI1, COX10, COX7B, CSTB, CTC1,
CTDSP1, CTU2, CWF19L1, DBF4B, DCAF13, DCP1B, DCTN2, DDOST, DDX5, DEPDC1B, DHFR, DHRS11, DIAPH1, DIMT1, DKK3, DNAJC11, DNAJC18, DNM1L, DUSP7, DYNLL2, EEF2KMT, ELL2, ENSG00000273269, EREG, EVC,
EXOC6B, EXOSC1, EXT1, FADD, FAM177A1, FAM86B1, FAM86B2, FCHO2, FGD6, FGF19, FGFRL1, FLII, FNIP1, FOSL1, FOSL2, FOXO1, FTH1, FUS, GAPDH, GFRA1, GPSM1, GRK2, GTPBP4, H1-4, HDAC1,
HEBP1, HIC1, HIP1R, HJURP, HMCES, HNRNPA1, HNRNPDL, HUS1, IAH1, IFT57, IGFBP3, IMMT, ING3, INTS7, IRF2BP2, ITPKB, JUN, KCNQ1, KDM5B, KIF13A, KIF13B, LAMC1, LAMTOR1, LAPTM4A, LMO7,
LRRK1, LSM4, MAN2C1, MAP7D1, MAT2B, MAZ, ME1, MED12, MED26, MEMO1, METTL2B, MFHAS1, MINDY2, MMAB, MT-ATP6, MT-CO1, MT-CO2, MT-CYB, MT-ND1, MT-ND2, MT-ND3, MT-ND4, MT-ND4L, MTCL1, MTRF1L,
MYC, MYL6, NACA2, NCS1, NDUFA11, NOC2L, NOP10, NPM1, NR2F6, NSL1, NT5DC3, NUP107, ORC1, PCBP1, PDIA3, PGGT1B, PGM1, PGS1, PHAF1, PIP5K1A, PITPNM1, PMPCA, POLR1F, POLR2E, POLR3A,
POMP, PPAT, PPP2CB, PRICKLE2, PRSS8, PRTG, PSAT1, PSMA7, PSMC1, PSMC3, PSMC4, PSME4, PUDP, PYROXD2, RAB21, RAP1GAP2, RAP1GDS1, RASAL2, RAVER1, RBBP4, RBBP6, RBPMS, RCOR1, RFX5, RGPD5,
RGPD6, RLF, RNF115, RNF122, RNF43, ROCK2, RPAP2, RPF2, RPL13A, RPL14, RPL41, RPLP0, RPP40, RPS16, RPS2, RPS23, RPS25, RPS6, RPS6KC1, RPS7, RRP15, SAP30L, SCAF4, SCRN2, SEC24A,
SECISBP2, SELENOS, SF3B2, SH3GLB1, SHMT2, SIK2, SLC22A23, SLC25A46, SLC2A2, SMU1, SNAPIN, SP100, SPAG5, SPINDOC, SS18, SS18L1, SSH1, SSR3, STK39, SYDE1, TATDN3, TCERG1, TFCP2, TIMM50, TIMP2,
TK1, TMED2, TMEM256-PLSCR3, TMEM43, TOMM20, TOP2B, TPI1, TRIAP1, TRIM28, TRIO, TRIP13, TRIR, TRMO, TTC17, TUBA1B, TUBB4B, U2SURP, UBE2H, UBQLN1, UBXN6, UCK2, UEVLD, UVSSA, VPS4B, WDR36,
XBP1, YEATS4, ZFAND3, ZFP64, ZFYVE26, ZNF441, ZNF700, ZWINT
